# actomyosin contractile ring

Organism: Candida parapsilosis CDC317
Source: Gene Ontology annotations
Aspect: cellular component
Evidence codes: IEA electronic annotation

A cytoskeletal structure composed of actin filaments and myosin that forms beneath the plasma membrane of many cells, including animal cells and yeast cells, in a plane perpendicular to the axis of the spindle, i.e. the cell division plane. In animal cells, the contractile ring is located at the cleavage furrow. In budding fungal cells, e.g. mitotic S. cerevisiae cells, the contractile ring forms at the mother-bud neck before mitosis.

Genes annotated directly (1):
- ARC18 (Arc18p): located in, IEA

Further genes annotated to more specific terms (26):
- SAC6 (fimbrin)
- BMH1 (14-3-3 family protein)
- DBF2 (serine/threonine-protein kinase)
- CMP1 (calcineurin catalytic subunit A)
- FKS1
- ACT1 (actin)
- MYO1 (myosin 1)
- TPD3 (protein phosphatase 2A structural subunit)
- TPM2 (tropomyosin)
- BNI1 (formin)
- RVS167 (amphiphysin)
- CDC3 (septin)
- SEC8 (exocyst subunit)
- CST20 (mitogen-activated protein kinase kinase kinase kinase)
- CDC42 (Rho family GTPase)
- CDC10 (septin)
- COF1 (cofilin)
- MLC1 (Mlc1p)
- CPAR2_206890 (uncharacterized protein)
- CDC12 (septin)
- CDC14 (phosphoprotein phosphatase)
- HOF1 (formin-binding protein)
- RGD1 (Rgd1p)
- SEP7 (septin)
- CRN1 (Crn1p)
- IQG1 (Iqg1p)

Identifier: GO:0005826
Synonyms: CAR; contractile actomyosin ring
Parent terms: is a contractile ring; part of cortical actin cytoskeleton; part of cell division site
Child terms with annotated genes: mitotic actomyosin contractile ring (26)
